# PD081436

Organism: Homo sapiens
Source: Probes & Drugs

Targets (4):
- AURKB (aurora kinase B): biochemical pActivity 7.02
- CYP3A4 (cytochrome P450 family 3 subfamily A member 4): biochemical pActivity 5.82
- INCENP (inner centromere protein): biochemical pActivity 7.02
- TTK (TTK protein kinase): biochemical pActivity 8.03
